Organism: Gallus gallus
Source: Gene Ontology annotations
Aspect: molecular function
Evidence codes: IEA electronic annotation

Genes annotated directly (1):
- ABCB7 (ATP binding cassette subfamily B member 7): enables, IEA

GO term: ABC-type iron-sulfur cluster transporter activity
Catalysis of the reaction: ATP + H2O + iron-sulfur cluster(in) = ADP + phosphate + iron-sulfur cluster(out).
Identifier: GO:0140481
Synonyms: ATPase-coupled Fe-S cluster transmembrane transporter activity
Parent terms: is a ABC-type transporter activity
